Compound: GUANABENZ
Species: Homo sapiens
Database: DGIdb

Targets (4):
- ADRA2C (adrenoceptor alpha 2C): agonist; GuideToPharmacology
- ADRA2B (adrenoceptor alpha 2B): agonist; GuideToPharmacology
- TAAR1 (trace amine associated receptor 1): DTC
- ADRA2A (adrenoceptor alpha 2A): agonist; GuideToPharmacology, TEND, TTD, TdgClinicalTrial
